GOBP_CELL_PROLIFERATION_IN_FOREBRAIN
Homo sapiens, MSigDB 2026.2.Hs, GO biological process

cell proliferation in forebrain

Exact source: GO:0021846

Members (15):
- AKNA (AT-hook transcription factor)
- DCT (dopachrome tautomerase)
- DISC1 (DISC1 scaffold protein)
- DIXDC1 (DIX domain containing 1)
- DOCK7 (dedicator of cytokinesis 7)
- FGFR2 (fibroblast growth factor receptor 2)
- HOOK3 (hook microtubule tethering protein 3)
- KIF14 (kinesin family member 14)
- NFIB (nuclear factor I B)
- NUMB (NUMB endocytic adaptor protein)
- NUMBL (NUMB like endocytic adaptor protein)
- PCM1 (pericentriolar material 1)
- SIX3 (SIX homeobox 3)
- WNT3A (Wnt family member 3A)
- WNT7A (Wnt family member 7A)
